Organelle outer membrane
Homo sapiens, Enrichr library Jensen COMPARTMENTS

Set type: proteins located in a subcellular compartment
Resource: http://compartments.jensenlab.org/

Genes (182):
ACSL5 HADHB MTX3 MYOC CYB5R3 MYO19 KASH5 MAVS RHOT1 BNIP3L TOMM20L MFN2 RAB11FIP5 MFN1 MTERF3 GUCY2D MGARP FIS1 QTRT2 GPAT2 PHB2 LPIN1 STING1 SARM1 MTARC1
CISD2 BCL2A1 ATF2 ABCB6 MTARC2 NAV3 CYP27B1 COASY MCL1 SIGMAR1 DHCR7 RPS6KB1 DDX3X MAOA GJA1 LTC4S BRI3BP SH3GLB1 ST20 BNIP3 RTN4IP1 BMF NUTF2 BPHL ACSL6
VPS13C TOMM40 TOMM34 CASP8 VAMP1 EMD BCL2L10 NXNL1 ATP5MC3 MSTO1 GK2 MUL1 VAT1 RHOT2 CISD1 ACSL3 RNF185 GIMAP5 PPP1R15A WASF1 CPT1C RSAD2 TOMM7 NLRX1 HAX1
AGK BAK1 GUCY2F TOMM22 SYNE2 MARCHF5 MOAP1 MT3 BCL2L2 SYNE1 GDAP1 ACACB BBC3 BCL2L2-PABPN1 TOMM5 SYNJ2BP BAX SPATA18 RAB32 TMEM109 MGST1 LRRK2 MTX2 SYNE3 MIEF2
TSPO BID GHRHR MAOB PGR MIEF1 PLD6 AKAP1 CPT1A VDAC3 DNM1L PGAM5 MTCH2 SOX10 ACSL4 ATP5MC2 KMO MLXIP BCL2L1 BOK HK2 VDAC1 MIGA2 DMPK SLC11A2
SNCA LRPPRC MTX1 HK1 RMDN3 ANKZF1 SAMM50 TOMM6 BCL2L11 RETSAT IFI27 CYB5B ACSL1 SLC44A1 PSEN1 MIGA1 CPT1B AIFM2 LETMD1 PPP1CC MTOR AGPAT5 ARMCX3 CYB5A FUNDC2
ARG1 SPART TOMM70 PMAIP1 SLC25A46 FUNDC1 GK TIGAR SYNE4 TOMM40L ITPR3 CPTP QTRT1 VDAC2 BAD MFF EPHA4 PI4KB USP30 TOMM20 GPAM PINK1 NME1 AMBRA1 RAF1
PPP2R2B BCL2 SNN ASS1 OPA1 SLC8A3 CNP
